Organism: Homo sapiens
Source: Harmonizome dataset Pathway Commons Protein-Protein Interactions
Set type: interacting protein
Association: protein-protein associations from low-throughput or high-throughput protein-protein interaction data
Measurement: association by data aggregation

Genes (23):
BAG2 CCDC85B CCT5 DHX38 GTF2I JMJD6 KDM1A NRF1 NSD3 PCBP2 PPIG PPIL3 PRMT5 PRMT6 PRPF3 PRPF8 RBM8A SF3B2 SRRM2 SUMO2 TNF UBC ZCCHC10

Set: SLU7
SLU7 splicing factor homolog (S. cerevisiae). Pre-mRNA splicing occurs in two sequential transesterification steps. The protein encoded by this gene is a splicing factor that has been found to be essential during the second catalytic step in the pre-mRNA splicing process. It associates with the spliceosome and contains a zinc knuckle motif that is found in other splicing factors and is involved in protein-nucleic acid and protein-protein interactions. [provided by RefSeq, Jul 2008] (NCBI Entrez Gene Database, 10569)
Link: http://www.ncbi.nlm.nih.gov/gene/10569
